# PMC10060982-Table1.DOCX-0-TEK TEK

Organism: Homo sapiens
Source: Enrichr library Rummagene kinases
Set type: gene sets mined from supplementary tables of open-access papers
Resource: https://rummagene.com/

Genes (36):
- TENT5C (terminal nucleotidyltransferase 5C)
- TET1 (tet methylcytosine dioxygenase 1)
- TET2 (tet methylcytosine dioxygenase 2)
- TGFB1 (transforming growth factor beta 1)
- TGFBR2 (transforming growth factor beta receptor 2)
- TIPARP (TCDD inducible poly(ADP-ribose) polymerase)
- TLR4 (toll like receptor 4)
- TNF (tumor necrosis factor)
- TNFAIP3 (TNF alpha induced protein 3)
- TNFRSF14 (TNF receptor superfamily member 14)
- TNFRSF18 (TNF receptor superfamily member 18)
- TNFRSF4 (TNF receptor superfamily member 4)
- TNFSF11 (TNF superfamily member 11)
- TNFSF14 (TNF superfamily member 14)
- TNFSF18 (TNF superfamily member 18)
- TNFSF4 (TNF superfamily member 4)
- TOP1 (DNA topoisomerase I)
- TP53 (tumor protein p53)
- TSC1 (TSC complex subunit 1)
- TSC2 (TSC complex subunit 2)
- TSHR (thyroid stimulating hormone receptor)
- TSHZ2 (teashirt zinc finger homeobox 2)
- TSHZ3 (teashirt zinc finger homeobox 3)
- TYRO3 (TYRO3 protein tyrosine kinase)
- U2AF1 (U2 small nuclear RNA auxiliary factor 1)
- USP9X (ubiquitin specific peptidase 9 X-linked)
- VEGFA (vascular endothelial growth factor A)
- VEGFB (vascular endothelial growth factor B)
- VEZF1 (vascular endothelial zinc finger 1)
- VHL (von Hippel-Lindau tumor suppressor)
- VTCN1 (V-set domain containing T cell activation inhibitor 1)
- WT1 (WT1 transcription factor)
- XPO1 (exportin 1)
- XRCC2 (X-ray repair cross complementing 2)
- ZNF217 (zinc finger protein 217)
- ZNF703 (zinc finger protein 703)

Study: PMC10060982
